Organism: Homo sapiens
Source: miEAA, miRPathDB Reactome mature

microRNAs (18):
- hsa-let-7a-5p
- hsa-let-7b-5p
- hsa-let-7c-5p
- hsa-let-7e-5p
- hsa-miR-1286
- hsa-miR-186-5p
- hsa-miR-196a-5p
- hsa-miR-196b-5p
- hsa-miR-296-3p
- hsa-miR-31-3p
- hsa-miR-34a-3p
- hsa-miR-423-3p
- hsa-miR-4312
- hsa-miR-4671-5p
- hsa-miR-5007-5p
- hsa-miR-6508-5p
- hsa-miR-652-3p
- hsa-miR-8067

microRNA set: tRNA processing
